Meier-Gorlin syndrome
Saccharomyces cerevisiae S288C, Alliance of Genome Resources disease annotations

A syndrome that is characterized by bilateral underdevelopment of the external ear, short stature, absent or underdeveloped patellae and severe prenatal and postnatal growth retardation.

Identifier: DOID:0060306
Synonyms: ear, patella, short stature syndrome; EPS; microtia, absent patellae, micrognathia syndrome
Parent terms: is a syndrome; is a Congenital Microtia; is a Micrognathism; is a Growth Disorders
Child terms with annotated genes: Meier-Gorlin syndrome 9 (1); Meier-Gorlin syndrome 8 (1); Meier-Gorlin syndrome 1 (2); Meier-Gorlin syndrome 2 (1); Meier-Gorlin syndrome 5 (1); Meier-Gorlin syndrome 7 (1)
Evidence codes: IMP mutant phenotype; ISS sequence or structural similarity

Associated genes (6):
- ORC6 (origin recognition complex subunit 6): implicated, ISS based on ORC6 (Hsa) PMID:24137536
- MCM5 (MCM DNA helicase complex subunit MCM5): implicated, ISS based on MCM5 (Hsa) PMID:28198391
- ORC1 (origin recognition complex subunit 1): implicated, ISS based on ORC1 (Hsa) PMID:21358631
- CDC45 (DNA replication initiation factor CDC45): implicated, IMP PMID:30595439; ISS based on CDC45 (Hsa) PMID:30595439
- PSF3 (DNA replication protein PSF3): implicated, IMP PMID:35603789; IMP PMID:38773883; ISS based on GINS3 (Hsa) PMID:35603789; 1 more
- ORC4 (origin recognition complex subunit 4): implicated, IMP PMID:29036220; IMP PMID:21358631; ISS based on ORC4 (Hsa) PMID:29036220; 1 more

Further genes annotated to more specific terms (2):
SIR3 CDC6
